# Decreased naive T cell proportion

Organism: Homo sapiens
Source: Human Phenotype Ontology gene annotations

An abnormally decreased proportion of naive T cells relative to the total number of T cells.

Genes with this phenotype in their diseases (5):
- FOXN1 (forkhead box N1): T-cell immunodeficiency with thymic aplasia (ORPHA:83471, very frequent)
- IL2RG (interleukin 2 receptor subunit gamma): T-B+NK- severe combined immunodeficiency due to gamma chain deficiency (ORPHA:276, very frequent)
- ITPR3 (inositol 1,4,5-trisphosphate receptor type 3): immunodeficiency 133 (OMIM:621254, 3/3)
- NHEJ1 (non-homologous end joining factor 1): Cernunnos-XLF deficiency (OMIM:611291, 1/1)
- SYK (spleen associated tyrosine kinase): immunodeficiency 82 with systemic inflammation (OMIM:619381, 1/6)

Further genes annotated to more specific terms (15):
- AK2 (adenylate kinase 2)
- BCL11B (BCL11 transcription factor B)
- DCLRE1C (DNA cross-link repair 1C)
- IKZF2 (IKAROS family zinc finger 2)
- IRF1 (interferon regulatory factor 1)
- IRF4 (interferon regulatory factor 4)
- MAN2B2 (mannosidase alpha class 2B member 2)
- PIK3R1 (phosphoinositide-3-kinase regulatory subunit 1)
- POLD1 (DNA polymerase delta 1, catalytic subunit)
- POLD3 (DNA polymerase delta 3, accessory subunit)
- PTCRA (pre T cell antigen receptor alpha)
- RAG1 (recombination activating 1)
- RAG2 (recombination activating 2)
- SASH3 (SAM and SH3 domain containing 3)
- SMARCAL1 (SNF2 related chromatin remodeling annealing helicase 1)

Identifier: HP:0031397
Synonyms: Decreased proportion of naive T cells; Decreased proportion of naive thymus-derived, alpha-beta T cells; Reduced proportion of naive T cells
Parent terms: is a Abnormal naive T cell proportion
Child terms with annotated genes: Decreased naive CD8+ T cell proportion (10); Decreased naive CD4+ T cell proportion (14)
